microRNA set: NOL4L
Species: Homo sapiens
Database: miEAA, miRTarBase mature

microRNAs (7):
- hsa-miR-15a-5p
- hsa-miR-15b-5p
- hsa-miR-16-5p
- hsa-miR-195-5p
- hsa-miR-32-5p
- hsa-miR-92a-3p
- hsa-miR-92b-3p
